Organism: Mus musculus
Source: Mouse Genome Informatics, Mammalian Phenotype annotations of single-gene genotypes

Genes whose perturbation gives this phenotype (2):
- Eda (ectodysplasin-A): Eda<Ta>/Y PMID:13103353
- Mc1r (melanocortin 1 receptor): Mc1r<e>/Mc1r<e> PMID:17652101

Phenotype: abnormal hair follicle pheomelanosome pheomelanin content
anomaly in the amount or distribution of yellow pigment in the hair follicle
Identifier: MP:0006370
Synonyms: abnormal hair follicle phaeomelanosome phaeomelanin content
Parent terms: is a abnormal hair follicle melanocyte morphology; is a abnormal pheomelanosome pheomelanin content
Child terms with annotated genes: absent hair follicle pheomelanosome pheomelanin (1)
